Organism: Homo sapiens
Source: miEAA, miRTarBase mature

microRNAs (13):
hsa-miR-500a-5p hsa-miR-4668-3p hsa-miR-1324 hsa-miR-5011-5p hsa-miR-654-3p hsa-miR-548c-3p hsa-miR-139-5p hsa-miR-2115-3p hsa-miR-361-5p hsa-miR-190a-3p hsa-miR-501-5p hsa-miR-5580-3p hsa-miR-1277-5p

microRNA set: DCAF4L1
